Organism: Mus musculus
Source: Gene Ontology annotations
Aspect: biological process
Evidence codes: IMP mutant phenotype

Genes annotated directly (2):
- Ndrg4 (N-myc downstream regulated gene 4): involved in, IMP (results in movement of cardiocyte; occurs in epicardium) PMID:24048452
- Popdc1 (popeye domain cAMP effector 1): involved in, IMP (results in movement of cardiocyte; occurs in epicardium) PMID:24048452

Further genes annotated to more specific terms (15):
Cdc42, Dchs1, Edn1, Ednra, Eng, Flrt3, Folr1, Hand2, Mesp1, Notch1, Nrp1, Pdgfrb, Pitx2, Snai2, Twist1

GO term: cell migration involved in heart development
The orderly movement of a cell from one site to another that will contribute to the progression of the heart over time, from its initial formation, to the mature organ.
Identifier: GO:0060973
Parent terms: is a cell migration; part of heart development
Child terms with annotated genes: cardiac neural crest cell migration involved in outflow tract morphogenesis (7); cell migration involved in endocardial cushion formation (4); cell migration to the midline involved in heart development (1); proepicardium cell migration involved in pericardium morphogenesis (1); cell migration involved in heart formation (2); cell migration involved in coronary vasculogenesis (1); cell migration involved in coronary angiogenesis (1)
